Organism: Mus musculus
Source: Gene Ontology annotations
Aspect: biological process
Evidence codes: IEA electronic annotation; ISO sequence orthology; ISS sequence or structural similarity

Genes annotated directly (5):
- Dhx9 (DExH-box helicase 9): involved in, ISO
- Mdfic (MyoD family inhibitor domain containing): involved in, ISS; IEA; ISO
- Map3k1 (mitogen-activated protein kinase kinase kinase 1): involved in, ISO
- Pfn1 (profilin 1): involved in, ISO
- Rsf1 (remodeling and spacing factor 1): involved in, IEA; ISO

GO term: positive regulation of viral transcription
Any process that activates or increases the frequency, rate or extent of viral transcription.
Identifier: GO:0050434
Synonyms: up regulation of viral transcription; up-regulation of viral transcription; upregulation of viral transcription
Parent terms: is a regulation of viral transcription; is a positive regulation of viral process
Regulates: positively regulates viral transcription
